Set: regulation of blood vessel endothelial cell migration
Species: Danio rerio
Database: FishEnrichr library Phenotype GeneRIF Predicted zscore
Set type: genes predicted for the term from their co-expression with genes already linked to it

Genes (96):
- foxq1b (forkhead box Q1b)
- fosl2 (FOS like 2, AP-1 transcription factor subunit)
- lyve1b (lymphatic vessel endothelial hyaluronic receptor 1b)
- ltbp3 (latent transforming growth factor beta binding protein 3)
- smad1 (SMAD family member 1)
- egfra (epidermal growth factor receptor a (erythroblastic leukemia viral (v-erb-b) oncogene homolog, avian))
- kdr (kinase insert domain receptor (a type III receptor tyrosine kinase))
- hmox1a (heme oxygenase 1a)
- wnt4 (wingless-type MMTV integration site family, member 4)
- net1 (neuroepithelial cell transforming 1)
- aqp8a.1 (aquaporin 8a, tandem duplicate 1)
- hspa12b (heat shock protein family A (Hsp70) member 12B)
- urp1 (urotensin-related peptide 1)
- cldnb (claudin b)
- socs3a (suppressor of cytokine signaling 3a)
- ccn2a (cellular communication network factor 2a)
- cxcl18b (chemokine (C-X-C motif) ligand 18b)
- sfrp5 (secreted frizzled-related protein 5)
- sdc4 (syndecan 4)
- jupa (junction plakoglobin a)
- cldn5a (claudin 5a)
- edn1 (endothelin 1)
- col18a1a (collagen type XVIII alpha 1 chain a)
- pard6gb (par-6 family cell polarity regulator gamma b)
- stab2 (stabilin 2)
- hoxc9a (homeobox C9a)
- sele (selectin E)
- tgfb3 (transforming growth factor, beta 3)
- mmp14b (matrix metallopeptidase 14b (membrane-inserted))
- ehd1b (EH domain containing 1b)
- krt8 (keratin 8)
- tmem88a (transmembrane protein 88 a)
- cd2ap (CD2 associated protein)
- amotl2a (angiomotin like 2a)
- myo1cb (myosin Ic, paralog b)
- cav1 (caveolin 1)
- sox7 (SRY-box transcription factor 7)
- spry4 (sprouty homolog 4 (Drosophila))
- tie1 (tyrosine kinase with immunoglobulin-like and EGF-like domains 1)
- hey2 (hes related family bHLH transcription factor with YRPW motif 2)
- sox18 (SRY-box transcription factor 18)
- ptgs2a (prostaglandin-endoperoxide synthase 2a)
- plod1a (procollagen-lysine, 2-oxoglutarate 5-dioxygenase 1a)
- kdrl (kinase insert domain receptor like)
- egfl7 (EGF like domain multiple 7)
- igf2b (insulin like growth factor 2b)
- fosab (Fos proto-oncogene, AP-1 transcription factor subunit b)
- mgp (matrix Gla protein)
- tp63 (tumor protein p63)
- frem1b (Fras1 related extracellular matrix 1b)
- sdc2 (syndecan 2)
- crispld2 (cysteine rich secretory protein LCCL domain containing 2)
- yap1 (Yes1 associated transcriptional regulator)
- ednraa (endothelin receptor type Aa)
- usb1 (U6 snRNA biogenesis 1)
- mmp14a (matrix metallopeptidase 14a (membrane-inserted))
- foxq1a (forkhead box Q1a)
- notch1b (notch receptor 1b)
- acvrl1 (activin A receptor like type 1)
- ptges (prostaglandin E synthase)
- aqp1a.1 (aquaporin 1 (Colton blood group) a, tandem duplicate 1)
- lum (lumican)
- atoh8 (atonal bHLH transcription factor 8)
- cnn2 (calponin 2)
- rap1b (RAP1B, member of RAS oncogene family)
- gas6 (growth arrest specific 6)
- lama5 (laminin subunit alpha 5)
- add3a (adducin 3 (gamma) a)
- dusp6 (dual specificity phosphatase 6)
- timp2a (TIMP metallopeptidase inhibitor 2a)
- grhl1 (grainyhead like transcription factor 1)
- cdh5 (cadherin 5)
- wls (Wnt ligand secretion mediator)
- ackr3b (atypical chemokine receptor 3b)
- klf6a (KLF transcription factor 6a)
- ahr2 (aryl hydrocarbon receptor 2)
- cldne (claudin e)
- jdp2b (Jun dimerization protein 2b)
- slit3 (slit homolog 3 (Drosophila))
- crip2 (cysteine rich protein 2)
- ccl25b (C-C motif chemokine ligand 25b)
- creb3l2 (cAMP responsive element binding protein 3 like 2)
- gna12a (G protein subunit alpha 12a)
- col1a1b (collagen, type I, alpha 1b)
- esama (endothelial cell adhesion molecule a)
- ccdc80 (coiled-coil domain containing 80)
- mmp2 (matrix metallopeptidase 2)
- sparc (secreted protein, acidic, cysteine-rich (osteonectin))
- heg1 (heart development protein with EGF like domains 1)
- flt4 (fms related receptor tyrosine kinase 4)
- ifitm1 (interferon induced transmembrane protein 1)
- flt1 (fms related receptor tyrosine kinase 1)
- mvp (major vault protein)
- tcf21 (transcription factor 21)
- foxc1b (forkhead box C1b)
- nrarpa (NOTCH regulated ankyrin repeat protein a)
